# GOBP_CELLULAR_RESPONSE_TO_UNFOLDED_PROTEIN

Organism: Mus musculus
Source: MSigDB 2026.2.Mm, GO biological process

cellular response to unfolded protein

Members (104):
Ccnd1 Ero1a Tmbim4 Igtp Pik3r1 Sirt1 Serp2 Atf3 Pdia6 Stc2 Selenos Prnp Amfr Hspd1 Rnf7 Bok Atad3a Qrich1 Eif2ak4 Ermp1 Daxx Atf4 Atf6 Rhbdd1 Cul5
Creb3l1 Akt2 Umod Hspa1a Dnajc3 Tmtc4 Ppp1r15a Shisa5 Vapb Ern2 Dnajb9 Tmed2 Serp1 Ptpn1 Eif2s1 Ptpn2 Hspa5 Zbtb8os Akt1 Yod1 Rtcb Edem2 Rpap2 Herpud1 Manf
Ddrgk1 Parp16 Asb11 Herpud2 Cdk5rap3 Derl2 Bfar Hsf1 Atf6b Nfe2l2 Akt3 Creb3 Casp12 Agr2 Xbp1 Erlec1 Optn Pacrg Tmem33 Ero1b Wfs1 Derl1 Ficd Derl3 Parp8
Pigbos1 Aatf Rnf7l Ddit3 Crebrf Bag3 Pmp22 Eif2ak2 Os9 Abcb10 Ufl1 Tmbim6 Nck1 Hspb8 Tm7sf3 Bhlha15 Stat3 Ern1 Dnajc10 Abca7 Eif2ak3 Parp6 Cops5 Nck2 Ifng
Tbl2 Edem3 Pias2 Stub1

Exact source: GO:0034620
